GO term: dihydrofolate synthase activity
Species: Candida tropicalis MYA-3404
Database: Gene Ontology annotations
Description: Catalysis of the reaction: ATP + dihydropterate + L-glutamate = ADP + phosphate + dihydrofolate.
Identifier: GO:0008841
Parent terms: is a acid-amino acid ligase activity
Aspect: molecular function
Evidence codes: IEA electronic annotation

Genes annotated directly (1):
- CTRG_04865 (dihydrofolate synthase): enables, IEA
